Organism: Homo sapiens
Source: ChEA3 tissue library, pancreas
Content: genes co-expressed with the factor in samples of this tissue

Co-expressed genes (300):
CUX2, SFRP5, TCF7L1, SMIM10L2B, RP11-344E13.1, FGFR3, TTYH1, SCUBE3, SLC19A3, COL4A5, NLGN2, SLC22A23, LRRC7, SBK1, REC8, ADCY8, MEX3A, PHOX2A, MMP15, KCND2, ASAP3, GABRA2, IFT140, NRG3, ADAMTS7,
WNK2, CNTNAP2, RP11-468N14.6, VANGL2, RP11-810H18.1, TBC1D16, ZNF804B, PCDHB2, CLDN6, NYNRIN, CADM4, NRXN3, ARID3A, GABRA4, MRS2, COL18A1, PRR5-ARHGAP8, FTH1P15, STOML3, IGDCC3, LAYN, FILIP1L, ZNF532, PLD1, EFEMP2,
FRAS1, CCDC120, FSTL1, MOXD1, LRRN1, WNT2B, ARHGAP36, CTNND2, LYPD6, PCDHGB4, MTND4P12, LRRN2, KDM5B, MARCKSL1, IGF2, C2CD4C, SEMA6C, SOX9, NLGN4X, SSC4D, NINL, SMIM10L2A, ONECUT1, PTPRG, PHKA2,
RP11-350D17.3, SHANK2, PLCD1, OR8S1, CCN2, PBX1, KDM6B, ACSM3, GABRB1, CRACD, KCNH8, VGLL4, ADAMTS16, BRSK1, CCDC8, MFAP2, ANOS1, IGSF3, RASSF9, TBX10, SEMA6A, AJAP1, MESTP1, KDM4B, FARP1,
ZMYM3, RP13-644M16.1, TYRO3, LINGO1, SLC22A31, HSPG2, RP11-174O3.1, SEMA4G, C1orf198, ZNF609, C20orf96, FGFR2, RCN1P2, ARID3B, ISYNA1, RP5-1187M17.10, SSBP3, MAN2B1, PBX2, GRIPAP1, HEPH, PI4KAP2, FGFR4, DOT1L, GGTLC1,
PTPRF, CD276, CGN, RAB11FIP4, GPRIN2, CDH3, SERPING1, SLC15A2, C19orf84, IL6STP1, SCTR, AP000438.4, ZNF618, RNF44, AFDN, CDK16, PTPRS, TCF3, CFAP221, COL4A6, CAMSAP3, LYPD6B, FBLIM1, RABL2B, TLE2,
PRKX, PCBP4, ZFHX2, HNF1B, DPYSL5, MYCN, GALNT1, OR7L1P, B4GALNT4, LARGE1, BCL7A, PLEKHH1, PURG, RBBP8NL, CTD-2005D20.1, FGFRL1, SELENON, AC104131.1, LL0XNC01-221F2.2, SLC16A2, C1RL, ZNF444, P3H1, EBF4, LAMA1,
HTR1E, QPRT, EPHA1, TFDP2, RP4-669L17.8, SLC25A29, TEAD3, GFRA3, RHOU, PLEKHG6, LZTS2, MARK4, BMF, PLCXD1, RTKN, ARHGEF19, FBLN1, C2orf72, ADCY6, ENC1, RBPMS, GPC6, EMID1, RRBP1, TUBB4A,
SLCO2A1, NCKAP5L, CLSTN3, ANKRD1, TGIF2, ESRP2, METRNL, TCF7L2, NLRP2, TEAD2, IL11RA, WWC2, DAB2IP, HDAC6, SHC2, ZNF423, ART5, SMO, EFS, PHC1, CASZ1, PKDCC, RGL3, GOLGA2P7, GATA6,
ZNF710, SPMIP5, HIC2, EPHB4, LMBR1L, LLGL1, TMEM178A, SMARCA4, DNM1P28, EVC, GAL3ST3, CYTH2, TTYH3, SULT1C4, OR10G7, CTPS2, KDM5C, CCDC60, ULK1, IGSF9, MRPL50P2, SLC2A14, GOLGA2P10, ARHGEF40, SH3PXD2B,
KDM2B, MYRF, ARHGAP8, CACNB3, HMGA2, OBSL1, CBX2, SYNGR1, GALNT16, FIGNL2, SETD5, RP11-959F10.6, IGF2BP1, RABL2A, THBS3, AP2A2, RP11-206L10.2, SLC38A3, KDM6A, TSPOAP1, RRP7BP, FAM171A2, ABCD4, COL11A1, MYBPC3,
RAB11FIP3, PLCG1, MOV10, CD24, PLD2, RNFT1P3, PARD3B, LDB1, SNRPCP8, MUM1, DPY19L3, DPYSL4, HOGA1, H6PD, TRIM3, CTXN1, ANKRD52, NHSL3, FGD1, IGLON5, SEMA5B, DYRK1B, ZFPM1, CCND1, PABPN1

Transcription factor: PRDM16 (PR/SET domain 16)
